Relations of Homo sapiens USP34 in MSigDB transcription factor motif sets, through Pathway Commons

USP34 has its expression controlled by BPTF; CEBPA; CRX; FOXD1; FOXF2; HSF1; LEF1; MAFG; MAX; MYC; MYCN; NFE2L1; NR6A1; TCF4; ZHX2.